sperm axoneme assembly
Danio rerio, Gene Ontology annotations

The assembly and organization of the sperm flagellar axoneme, the bundle of microtubules and associated proteins that forms the core of the eukaryotic sperm flagellum, and is responsible for movement.

Identifier: GO:0007288
Parent terms: is a developmental process involved in reproduction; is a axoneme assembly; part of sperm flagellum assembly
Aspect: biological process
Evidence codes: IBA biological aspect of ancestor; IEA electronic annotation; ISS sequence or structural similarity

Genes annotated directly (4):
- cfap157 (cilia and flagella associated protein 157): involved in, ISS; IBA
- cfap206 (cilia and flagella associated protein 206): involved in, ISS; IBA
- dnah12 (dynein, axonemal, heavy chain 12): involved in, IEA
- dnah3 (dynein axonemal heavy chain 3): involved in, IEA

Genes annotated directly: involved in, IBA (10):
armc2, cep131, cfap20, cfap43, cfap65, drc9, meig1, tpgs1, ttc12, ttll1
